Organism: Mus musculus
Source: Gene Ontology annotations
Aspect: biological process
Evidence codes: IEA electronic annotation; ISO sequence orthology

Genes annotated directly (2):
- Gsk3b (glycogen synthase kinase 3 beta): involved in, ISO
- Nefh (neurofilament, heavy polypeptide): involved in, IEA; ISO

Further genes annotated to more specific terms (61):
- Shank1 (SH3 and multiple ankyrin repeat domains 1)
- Atp1a3 (ATPase, Na+/K+ transporting, alpha 3 polypeptide)
- Tanc1 (tetratricopeptide repeat, ankyrin repeat and coiled-coil containing 1)
- Septin7 (septin 7)
- Insr (insulin receptor)
- Ints6 (integrator complex subunit 6)
- Grin2a (glutamate receptor, ionotropic, NMDA2A (epsilon 1))
- Adcy10 (adenylate cyclase 10)
- Mtmr2 (myotubularin related protein 2)
- Kifbp (kinesin family binding protein)
- Pls1 (plastin 1 (I-isoform))
- Igf1r (insulin-like growth factor I receptor)
- Pick1 (protein interacting with C kinase 1)
- Diaph1 (diaphanous related formin 1)
- Shank3 (SH3 and multiple ankyrin repeat domains 3)
- Cntnap2 (contactin associated protein-like 2)
- Abcd1 (ATP-binding cassette, sub-family D member 1)
- Ephb1 (Eph receptor B1)
- Wasl (WASP like actin nucleation promoting factor)
- Cdc42 (cell division cycle 42)
- Psen1 (presenilin 1)
- Nmnat3 (nicotinamide nucleotide adenylyltransferase 3)
- Itpka (inositol 1,4,5-trisphosphate 3-kinase A)
- Arf1 (ARF GTPase 1)
- Nmnat2 (nicotinamide nucleotide adenylyltransferase 2)
- Prnp (prion protein)
- Gabrb3 (GABRB3, gamma-aminobutyric acid type A receptor subunit beta 3)
- Trem2 (triggering receptor expressed on myeloid cells 2)
- Myo5b (myosin VB)
- Ins1 (insulin I)
- Cttn (cortactin)
- Dctn1 (dynactin 1)
- Abl2 (ABL proto-oncogene 2, non-receptor tyrosine kinase)
- App (amyloid beta precursor protein)
- Itga3 (integrin alpha 3)
- Abcd2 (ATP-binding cassette, sub-family D member 2)
- Bcas2 (BCAS2 pre-mRNA processing factor)
- Zfp365 (zinc finger protein 365)
- Lgmn (legumain)
- Xlr4b (X-linked lymphocyte-regulated 4B)
- Ephb2 (Eph receptor B2)
- Ckap5 (cytoskeleton associated protein 5)
- Xlr4a (X-linked lymphocyte-regulated 4A)
- Dip2a (disco interacting protein 2 homolog A)
- Ephb3 (Eph receptor B3)
- Dvl1 (dishevelled segment polarity protein 1)
- Epha5 (Eph receptor A5)
- Chrna7 (cholinergic receptor, nicotinic, alpha polypeptide 7)
- Nmnat1 (nicotinamide nucleotide adenylyltransferase 1)
- Wnt7a (WNT family member 7A)
- Ctnnd2 (catenin delta 2)
- Dock10 (dedicator of cytokinesis 10)
- Dlg4 (discs large MAGUK scaffold protein 4)
- Rph3a (rabphilin 3A)
- Map1a (microtubule-associated protein 1 A)
- Pten (phosphatase and tensin homolog)
- Pak3 (p21 (RAC1) activated kinase 3)
- Ins2 (insulin II)
- Diaph2 (diaphanous related formin 2)
- Hdac6 (histone deacetylase 6)
- Prmt3 (protein arginine N-methyltransferase 3)

GO term: neuron projection organization
A process that is carried out at the cellular level which results in the assembly, arrangement of constituent parts, or disassembly of a prolongation or process extending from a neuron, e.g. an axon, or a dendrite.
Identifier: GO:0106027
Parent terms: is a plasma membrane bounded cell projection organization
Child terms with annotated genes: vestibular receptor cell stereocilium organization (1); dendritic spine organization (43); neuron projection retraction (5); neuron projection maintenance (17)
